# Plasmodium falciparum malaria

Organism: Mus musculus
Source: Alliance of Genome Resources disease annotations
Evidence codes: IEA electronic annotation

A malaria described as a severe form of the disease caused by a parasite Plasmodium falciparum, which is marked by irrregular recurrence of paroxysms and prolonged or continuous fever.

Associated genes (23):
- Abo (ABO, alpha 1-3-N-acetylgalactosaminyltransferase and alpha 1-3-galactosyltransferase): implicated via orthology, IEA based on ABO (Hsa)
- Adamts13 (ADAM metallopeptidase with thrombospondin type 1 motif 13): marker via orthology, IEA based on ADAMTS13 (Hsa)
- Cast (calpastatin): marker via orthology, IEA based on CAST (Hsa)
- Ccl4 (C-C motif chemokine ligand 4): marker via orthology, IEA based on CCL4 (Hsa)
- Cyp2c29 (cytochrome P450, family 2, subfamily c, polypeptide 29): implicated via orthology, IEA based on CYP2C19 (Hsa)
- Cyp2c37 (cytochrome P450, family 2. subfamily c, polypeptide 37): implicated via orthology, IEA based on CYP2C19 (Hsa)
- Cyp2c38 (cytochrome P450, family 2, subfamily c, polypeptide 38): implicated via orthology, IEA based on CYP2C19 (Hsa)
- Cyp2c39 (cytochrome P450, family 2, subfamily c, polypeptide 39): implicated via orthology, IEA based on CYP2C19 (Hsa)
- Cyp2c50 (cytochrome P450, family 2, subfamily c, polypeptide 50): implicated via orthology, IEA based on CYP2C19 (Hsa)
- Fcgr2b (Fc receptor, IgG, low affinity IIb): implicated via orthology, IEA based on FCGR2A (Hsa)
- Fcgr3 (Fc receptor, IgG, low affinity III): implicated via orthology, IEA based on FCGR2A (Hsa)
- G6pd2 (glucose-6-phosphate dehydrogenase 2): implicated via orthology, IEA based on G6PD (Hsa)
- G6pdx (glucose-6-phosphate dehydrogenase X-linked): implicated via orthology, IEA based on G6PD (Hsa)
- Gstp1 (glutathione S-transferase, pi 1): implicated via orthology, IEA based on GSTP1 (Hsa)
- Gstp2 (glutathione S-transferase, pi 2): implicated via orthology, IEA based on GSTP1 (Hsa)
- Gstp3 (glutathione S-transferase pi 3): implicated via orthology, IEA based on GSTP1 (Hsa)
- H2-Ab1 (histocompatibility 2, class II antigen A, beta 1): implicated via orthology, IEA based on HLA-DQB1 (Hsa)
- Hp (haptoglobin): implicated via orthology, IEA based on HP (Hsa)
- Il10 (interleukin 10): marker via orthology, IEA based on IL10 (Hsa)
- Il13 (interleukin 13): marker via orthology, IEA based on IL13 (Hsa)
- Mbl2 (mannose-binding lectin (protein C) 2): implicated via orthology, IEA based on MBL2 (Hsa)
- Mir146 (microRNA 146): implicated via orthology, IEA based on MIR146A (Hsa)
- Tnf (tumor necrosis factor): marker via orthology, IEA based on TNF (Hsa)

Identifier: DOID:14067
Synonyms: falciparum malaria; malaria fever, subtertian; malignant tertian fever
Parent terms: is a malaria
